Organism: Homo sapiens
Source: Enrichr library Virus-Host PPI P-HIPSTer 2020
Set type: human proteins that interact, or are predicted to interact, with a virus or viral protein
Resource: http://phipster.org/

Genes (29):
BAG3 PSG5 CEACAM16 SRC TRIB3 CD8A STAT3 LILRB1 YWHAB CDK2 VCAM1 PSG2 B2M VHL GSK3B YWHAG UBD YWHAQ GRB2 YWHAZ TP53 YWHAH YWHAE SFN STAT1
UBC FN1 EGFR ITGA4

Set: Papiine alphaherpesvirus 2 envelope glycoprotein G (gene: US4)
